Neurospora crassa: curated Gene Ontology annotations
Source: UniProt-GOA
Evidence codes: EXP inferred from experiment; IDA direct assay; IMP mutant phenotype; IPI physical interaction

identical protein binding (molecular function, GO:0042802)
- qde-1 (RNA-dependent RNA polymerase): enables, IPI with UniProtKB:Q9Y7G6 PMID:17147473

protein binding (molecular function, GO:0005515)
- vvd (PAS domain-containing protein): enables, IPI with UniProtKB:Q01371 PMID:20733070; enables, IPI with UniProtKB:Q01371 PMID:20807745; enables, IPI with UniProtKB:Q873J5 PMID:20807745
- B9B11.040 (Circadian oscillator component FRH): enables, IPI with UniProtKB:P19970 PMID:20807745; enables, IPI with UniProtKB:Q9C3Y6 PMID:20807745

protein heterodimerization activity (molecular function, GO:0046982)
- rcd-1-2 (Gasdermin-like protein rcd-1-2): enables, IPI with UniProtKB:Q7SBA0 PMID:32703806

wide pore channel activity (molecular function, GO:0022829)
- rcd-1-2: enables, IDA (part of programmed cell death) PMID:32703806

cytoplasm (cellular component, GO:0005737)
- rcd-1-2: located in, EXP PMID:32703806

nuclear envelope (cellular component, GO:0005635)
- nca-1 (P-type Ca(2+) transporter): part of, IDA PMID:19801418

plasma membrane (cellular component, GO:0005886)
- rcd-1-2: is active in, IDA (part of programmed cell death) PMID:32703806

vacuole (cellular component, GO:0005773)
- nca-2 (Calcium-transporting ATPase 2): part of, IDA PMID:19801418

calcium ion transmembrane transport (biological process, GO:0070588)
- nca-2: involved in, IMP PMID:21335528
